# microtubule bundles detached from the nuclear envelope

Organism: Schizosaccharomyces pombe
Source: PomBase single-locus phenotype annotations

A physical cellular phenotype observed during mitotic interphase in which some microtubule bundles are not anchored to the nuclear membrane. See PMID:15068790

Genes whose perturbation gives this phenotype (1):
- rsp1 (random septum position protein, DNAJ domain protein Rsp1): rsp1-1 (amino_acid_mutation, Not assayed or wild type, microscopy) PMID:15068790

Identifier: FYPO:0007983
Parent terms: is a abnormal microtubule bundle
